GO term: 5'-deoxynucleotidase activity
Species: Saccharomyces cerevisiae S288C
Database: Gene Ontology annotations
Description: Catalysis of the reaction: a 2'-deoxyribonucleoside 5'-phosphate + H2O = a 2'-deoxyribonucleoside + phosphate.
Identifier: GO:0002953
Parent terms: is a 5'-nucleotidase activity
Aspect: molecular function
Evidence codes: IBA biological aspect of ancestor; IDA direct assay; IEA electronic annotation

Genes annotated directly (2):
- YBR242W (5'-deoxynucleotidase): enables, IDA PMID:29752939; IEA; IBA
- YGK1 (5'-deoxynucleotidase): enables, IDA PMID:29752939; IEA; IBA
